# thyrotropin-releasing hormone receptor binding

Organism: Xenopus laevis
Source: Gene Ontology annotations
Aspect: molecular function
Evidence codes: ISS sequence or structural similarity

Binding to a receptor for thyrotropin-releasing hormone, a tripeptide hormone that is produced by the hypothalamus and stimulates the release of thyroid-stimulating hormone (TSH) and prolactin by the anterior pituitary.

Genes annotated directly (1):
- psmc5.S (proteasome 26S subunit, ATPase 5 S homeolog): enables, ISS

Identifier: GO:0031531
Synonyms: thyrotropin releasing hormone receptor binding
Parent terms: is a G protein-coupled receptor binding; is a peptide hormone receptor binding
